Transcription factor: ZNF705A (zinc finger protein 705A)
Species: Homo sapiens
Database: ChEA3 tissue library, heart
Content: genes co-expressed with the factor in samples of this tissue

Co-expressed genes (300):
LY6D, ALDH3B2, PFN1P3, DRC11L, BMS1P21, RP3-511B24.5, RNASE3, MT1DP, SLC25A24P1, RP11-131M6.1, F11, SPDYE18, AC018735.1, AC144568.4, OR6U2P, CTD-2285G11.1, PARP4P3, SFTA3, RP11-73B2.6, TMEM238L, SNX18P26, DPPA2P4, AC000095.12, DEFB109D, RP11-403I13.4,
IL36RN, RP11-23J9.6, CTC-295J13.3, KRT6C, PKD1L3, RP11-403P17.5, FAM238A, RP11-84A14.6, DEFB109B, RP11-885B4.2, RBBP4P2, OR2A1, TRGV2, RP11-690I21.3, GOLGA8M, RNF186, RP11-346J10.2, RP11-204M4.2, RP11-211N8.3, FAM25A, FAM3D, AC090958.5, OR4N2, UGT1A6, RP11-382B18.5,
SIGLEC22P, TRIM26BP, RP4-614O4.11, TP53TG3, HCG22, RP11-495P10.10, OR5BK1P, AC016582.2, ACSM5P1, RP3-465N24.5, PPP1R2P1, PPP1R42, KRT13, INHCAP, AP005242.1, EEF1DP2, FAM187B2P, OR8T1P, RP3-369A17.2, SAA4, SCGB1A1, OFD1P6Y, CCDC179, RPS21P4, DPYS,
XX-FW81066F1.2, FAM91A3P, RP11-506K19.1, XXBAC-BPG181B23.6, PTP4A1P6, GLUD1P2, NUPR2, ZP3RP, KRT6B, PRSS51, GPR79P, DMBT1, RP11-475I24.9, AP002884.2, BP-2171C21.2, TRGV1, RP11-69H7.2, CTD-2547E10.6, NR2E3, RP11-343C2.9, RP5-937E21.8, RP11-262H14.11, RP11-1221G12.2, RP11-402G3.5, SAA2-SAA4,
AGAP13P, PGBD4P3, OR52H2P, TAT, LRCOL1, TSGA13, IGKJ2, CYP4F2, TEX21P, ENPP7P4, KRT6A, CH17-385C13.2, RP4-803A2.2, MUC5B, RP11-213G2.1, MIPEPP3, MUC22, SMIM2, PFN1P4, HSFY2, PPP1R2P10, C3orf85, AC010642.2, ST3GAL1P1, NUP210P3,
RP11-17M15.2, RPL23AP34, SMURF2P1, ENO4, AC130709.1, ULK4P2, RP11-1036E20.7, MGAM2, TMEM61, C4BPA, AC010731.4, KRT4, WEE2, ACSM4, ACOT6, RP11-369J21.13, CCDC196, CH17-478G19.2, AC009120.3, SCEL, LYPD8, FAM25BP, RP11-343C2.7, RBM8B, CYP2G1P,
NUS1P2, NCOR1P1, OR2A42, TEX12, RP11-407P15.1, ERICH6, NBPF5P, ULK4P1, RP11-145E5.5, TMED6, RP11-6L6.2, MRPL35P3, HCG27, CFAP99, PFN1P6, ACKR5, SRD5A2, AKR1C8, RP11-15B24.3, RP11-353N4.5, AC007389.1, BMS1P3, HNRNPCP2, RP11-50E11.2, ACMSD,
HMGB1P35, CPHL1P, AC005779.2, RP11-613H2.1, LGALS17A, ZBTB32, RP11-551L14.8, TRDC, XXBAC-BPG32J3.20, ZBTB45P1, RP11-274B21.13, AGAP10P, PDZK1P1, ERLEC1P1, BMS1P12, CTD-2313N18.7, CCDC192, KRTAP5-2, RP11-141C7.5, RPSAP41, PRYP3, CDR1, SEPTIN14P19, GS1-259H13.13, RP11-506B6.7,
GJA9, PDE4DIPP4, RP11-553K23.2, UGT2B10, RP11-403I13.9, GCSHP3, BMS1P22, CALHM6, PTMAP4, RP11-6B6.3, SPTLC1P1, TPBGL, ANKRD18DP, CSAG2, ESRRAP2, KRT5, RP3-401D24.1, MKRN3, AC213203.1, ULK4P3, IGHE, KRT8P47, AC131097.4, BMS1P7, VPS11,
AQP2, RP11-55J15.2, HLA-J, ZNF705EP, OR7E126P, AC138028.1, MEI4, IGKJ1, RASA4DP, HNRNPCP3, ANKRD20A11P, TP53TG3D, SUGT1P1, IMPA1P1, CTC-459F4.6, RP11-392E22.5, RNASE2, ANTXRL, CFAP47, MS4A15, CTD-2649C14.1, ATP13A5, LGALS9B, AC007272.3, RP11-848G14.2,
GHRL, HNRNPA1P7, HMGN2P27, AC018804.6, RP1, RP11-508N22.9, ZNF839P1, RP3-391O22.3, AC004381.8, ALDH3A1, CTD-2207L17.1, RFPL1, OR52V1P, RP13-210D15.4, AC005752.10, FTCDNL1, LRRC37A11P, H2BP1, RPL23AP87, UGT2B7, RAB44, SYNJ2BP-COX16, PLGLB2, RP11-686G8.1, DFFBP1,
CEP164P1, RP13-33H18.1, SPINK7, ST13P15, RAET1G, LA16C-60H5.7, RP11-123K3.4, SFTA2, CYP4A26P, AC010547.9, SUGT1P3, ANTXRLP1, RP11-795F19.5, TRGV5, RP11-98L12.2, LINC00674, C20orf204, ATE1OSP, RP11-697N18.3, PA2G4P4, RP11-104G3.2, SLC6A21P, RNASE7, SRP54-AS1, RP11-323I15.3
